Set: oil
Species: Homo sapiens
Database: Harmonizome dataset GeneRIF Biological Term Annotations
Set type: biological term
Association: gene-biological term associations from literature-supported statements describing functions of genes
Measurement: association by literature curation

Genes (41):
ACACA, ACAT1, ACLY, ACTN3, AHR, ALOX5, APOE, CASP9, CCK, CD36, CD40LG, CD44, CDKN1A, CDKN1B, CETP, CREB1, CSF1, CYP1A1, DDIT3, ELOVL1, EPO, FABP2, FADS1, FADS2, FGL1,
GSTM1, GSTT1, H2AX, IL6, ILK, LDLR, MAPK14, MIR21, MMP9, MTHFR, PPARA, PPARG, PTEN, PTGS2, SREBF1, TNFRSF1A
